# Bromfenac Action Pathway

Organism: Mus musculus
Source: SMPDB, Enrichment Map gene sets
Note: members projected from human orthologs

Genes (28):
- Akr1c18 (aldo-keto reductase family 1, member C18)
- Alox12 (arachidonate 12-lipoxygenase)
- Alox12b (arachidonate 12-lipoxygenase, 12R type)
- Alox15 (arachidonate 15-lipoxygenase)
- Alox5 (arachidonate 5-lipoxygenase)
- Alox8 (arachidonate 8-lipoxygenase)
- Cbr1 (carbonyl reductase 1)
- Cyp2b10 (cytochrome P450, family 2, subfamily b, polypeptide 10)
- Cyp2c65 (cytochrome P450, family 2, subfamily c, polypeptide 65)
- Cyp2e1 (cytochrome P450, family 2, subfamily e, polypeptide 1)
- Cyp2j6 (cytochrome P450, family 2, subfamily j, polypeptide 6)
- Cyp2u1 (cytochrome P450, family 2, subfamily u, polypeptide 1)
- Cyp4a32 (cytochrome P450, family 4, subfamily a, polypeptide 32)
- Cyp4f15 (cytochrome P450, family 4, subfamily f, polypeptide 15)
- Cyp4f17 (cytochrome P450, family 4, subfamily f, polypeptide 17)
- Cyp4f18 (cytochrome P450, family 4, subfamily f, polypeptide 18)
- Ephx2 (epoxide hydrolase 2, cytoplasmic)
- Ggt1 (gamma-glutamyltransferase 1)
- Gpx1 (glutathione peroxidase 1)
- Lta4h (leukotriene A4 hydrolase)
- Ltc4s (leukotriene C4 synthase)
- Prxl2b (peroxiredoxin like 2B)
- Ptgds (prostaglandin D2 synthase (brain))
- Ptges (prostaglandin E synthase)
- Ptgis (prostaglandin I2 (prostacyclin) synthase)
- Ptgs1 (prostaglandin-endoperoxide synthase 1)
- Ptgs2 (prostaglandin-endoperoxide synthase 2)
- Tbxas1 (thromboxane A synthase 1, platelet)

Identifier: SMP0000102
